# PTPRA

Organism: Homo sapiens
Source: Harmonizome dataset DEPOD Substrates of Phosphatases
Set type: phosphatase
Association: substrate-phosphatase associations from curation of literature and protein informatics databases
Measurement: association by data aggregation

protein tyrosine phosphatase, receptor type, A. The protein encoded by this gene is a member of the protein tyrosine phosphatase (PTP) family. PTPs are known to be signaling molecules that regulate a variety of cellular processes including cell growth, differentiation, mitotic cycle, and oncogenic transformation. This PTP contains an extracellular domain, a single transmembrane segment and two tandem intracytoplasmic catalytic domains, and thus represents a receptor-type PTP. This PTP has been shown to dephosphorylate and activate Src family tyrosine kinases, and is implicated in the regulation of integrin signaling, cell adhesion and proliferation. Three alternatively spliced variants of this gene, which encode two distinct isoforms, have been reported. [provided by RefSeq, Jul 2008] (NCBI Entrez Gene Database, 5786)

Genes (5):
FYN PTPRA LYN BCAR1 SRC

Link: http://www.koehn.embl.de/depod/showp.php?gene=PTPRA
